Organism: Homo sapiens
Source: DisGeNET, all sources
Class: Neoplastic Process

Score 0.3 or more (8):
- EGFR (epidermal growth factor receptor)
- KRAS (KRas proto-oncogene, GTPase)
- MIR130A (microRNA 130a)
- MIR144 (microRNA 144)
- MIR19A (microRNA 19a)
- MIR345 (microRNA 345)
- MIR362 (microRNA 362)
- MIR497 (microRNA 497)

Score 0.1 to 0.3 (17):
TP53, ERBB2, FASLG, BRAF, CASP8, MAP3K8, CYP2A6, ERCC6, IRF1, SLC67A1, PRKN, PIK3CA, PPP2R1B, SFTPC, TERT, MUC5B, SFTPA2

Score below 0.1, mostly text-mined (111):
- ALK (ALK receptor tyrosine kinase)
- CDKN2A (cyclin dependent kinase inhibitor 2A)
- MET (MET proto-oncogene, receptor tyrosine kinase)
- MUC1 (mucin 1, cell surface associated)
- MUC6 (mucin 6, oligomeric mucus/gel-forming (gene/pseudogene))
- NFE2L2 (NFE2 like bZIP transcription factor 2)
- STK11 (serine/threonine kinase 11)
- NKX2-1 (NK2 homeobox 1)
- TP63 (tumor protein p63)
- HYAL2 (hyaluronidase 2)
- AKT1 (AKT serine/threonine kinase 1)
- AQP5 (aquaporin 5)
- AR (androgen receptor)
- ASPH (aspartate beta-hydroxylase)
- ATR (ATR checkpoint kinase)
- CCND1 (cyclin D1)
- DDR1 (discoidin domain receptor tyrosine kinase 1)
- CAV1 (caveolin 1)
- COL4A5 (collagen type IV alpha 5 chain)
- ATF2 (activating transcription factor 2)
- CYP19A1 (cytochrome P450 family 19 subfamily A member 1)
- DMP1 (dentin matrix acidic phosphoprotein 1)
- DNMT1 (DNA methyltransferase 1)
- EIF4E (eukaryotic translation initiation factor 4E)
- EMX2 (empty spiracles homeobox 2)
- EPHB2 (EPH receptor B2)
- FGFR1 (fibroblast growth factor receptor 1)
- FHIT (fragile histidine triad diadenosine triphosphatase)
- MTOR (mechanistic target of rapamycin kinase)
- GAST (gastrin)
- GABPA (GA binding protein transcription factor subunit alpha)
- GHRH (growth hormone releasing hormone)
- GPX3 (glutathione peroxidase 3)
- GPX7 (glutathione peroxidase 7)
- GSTM2 (glutathione S-transferase mu 2)
- GSTM3 (glutathione S-transferase mu 3)
- GSTP1 (glutathione S-transferase pi 1)
- HGF (hepatocyte growth factor)
- NRG1 (neuregulin 1)
- HSD11B1 (hydroxysteroid 11-beta dehydrogenase 1)
- IFNB1 (interferon beta 1)
- IL6 (interleukin 6)
- ITGA3 (integrin subunit alpha 3)
- KIF5B (kinesin family member 5B)
- LOX (lysyl oxidase)
- LOXL1 (lysyl oxidase like 1)
- LPA (lipoprotein(a))
- TACSTD2 (tumor associated calcium signal transducer 2)
- MDH2 (malate dehydrogenase 2)
- MGMT (O-6-methylguanine-DNA methyltransferase)
- MSI1 (musashi RNA binding protein 1)
- MSN (moesin)
- MST1R (macrophage stimulating 1 receptor)
- MUC2 (mucin 2, oligomeric mucus/gel-forming)
- MUC3A (mucin 3A, cell surface associated)
- MUC4 (mucin 4, cell surface associated)
- MUC5AC (mucin 5AC, oligomeric mucus/gel-forming)
- NCAM1 (neural cell adhesion molecule 1)
- NOS1 (nitric oxide synthase 1)
- NOS2 (nitric oxide synthase 2)
- OPRM1 (opioid receptor mu 1)
- ABCB1 (ATP binding cassette subfamily B member 1)
- POU5F1 (POU class 5 homeobox 1)
- MAPK1 (mitogen-activated protein kinase 1)
- PTEN (phosphatase and tensin homolog)
- PTX3 (pentraxin 3)
- PVR (PVR cell adhesion molecule)
- RAD51 (RAD51 recombinase)
- RBBP6 (RB binding protein 6, ubiquitin ligase)
- RDX (radixin)
- S100A2 (S100 calcium binding protein A2)
- SAT1 (spermidine/spermine N1-acetyltransferase 1)
- SIX3 (SIX homeobox 3)
- SLC2A1 (solute carrier family 2 member 1)
- TMBIM6 (transmembrane BAX inhibitor motif containing 6)
- TGFBR2 (transforming growth factor beta receptor 2)
- TNF (tumor necrosis factor)
- TTF1 (transcription termination factor 1)
- VAV1 (vav guanine nucleotide exchange factor 1)
- VEGFA (vascular endothelial growth factor A)
- SLC7A5 (solute carrier family 7 member 5)
- MIA (MIA SH3 domain containing)
- DYRK2 (dual specificity tyrosine phosphorylation regulated kinase 2)
- PRKRA (protein activator of interferon induced protein kinase EIF2AK2)
- ABCC3 (ATP binding cassette subfamily C member 3)
- AURKB (aurora kinase B)
- NAPSA (napsin A aspartic peptidase)
- SLC26A1 (solute carrier family 26 member 1)
- ACIN1 (apoptotic chromatin condensation inducer 1)
- TBC1D9 (TBC1 domain family member 9)
- HPGDS (hematopoietic prostaglandin D synthase)
- EML4 (EMAP like 4)
- CLDN18 (claudin 18)
- DCUN1D1 (defective in cullin neddylation 1 domain containing 1)
- KRT20 (keratin 20)
- ZNF415 (zinc finger protein 415)
- AICDA (activation induced cytidine deaminase)
- MUC3B (mucin 3B, cell surface associated)
- COL18A1 (collagen type XVIII alpha 1 chain)
- SLC2A10 (solute carrier family 2 member 10)
- SLC38A1 (solute carrier family 38 member 1)
- IL33 (interleukin 33)
- OCIAD2 (OCIA domain containing 2)
- SLCO6A1 (solute carrier organic anion transporter family member 6A1)
- MUC17 (mucin 17, cell surface associated)
- LIPH (lipase H)
- IS1 (Adolescent idiopathic scoliosis)
- GSTK1 (glutathione S-transferase kappa 1)
- IL31 (interleukin 31)
- POU5F1P3 (POU class 5 homeobox 1 pseudogene 3)
- POU5F1P4 (POU class 5 homeobox 1 pseudogene 4)

Disease: Bronchioloalveolar Adenocarcinoma
UMLS: C0007120
